NTRK2 (neurotrophic receptor tyrosine kinase 2)
Homo sapiens, KEA3, STRING.bind library

Content: physical partners from STRING

Interacting proteins (75):
- DLG5 (discs large MAGUK scaffold protein 5)
- AGTR2 (angiotensin II receptor type 2)
- WNT2B (Wnt family member 2B)
- NTF3 (neurotrophin 3)
- ABL1 (ABL proto-oncogene 1, non-receptor tyrosine kinase)
- EFNA5 (ephrin A5)
- A1BG-AS1 (A1BG antisense RNA 1)
- PATJ (PATJ crumbs cell polarity complex component)
- NOS3 (nitric oxide synthase 3)
- WNT4 (Wnt family member 4)
- WNT2 (Wnt family member 2)
- SHC3 (SHC adaptor protein 3)
- LNX1 (ligand of numb-protein X 1)
- GRIN2B (glutamate ionotropic receptor NMDA type subunit 2B)
- GRAPL (GRB2 related adaptor protein like)
- CASK (calcium/calmodulin dependent serine protein kinase)
- DOCK3 (dedicator of cytokinesis 3)
- CDK5 (cyclin dependent kinase 5)
- RIT1 (Ras like without CAAX 1)
- PIK3CA (phosphatidylinositol-4,5-bisphosphate 3-kinase catalytic subunit alpha)
- BDNF (brain derived neurotrophic factor)
- BIRC6 (baculoviral IAP repeat containing 6)
- PTPN11 (protein tyrosine phosphatase non-receptor type 11)
- PLCG2 (phospholipase C gamma 2)
- FRS2 (fibroblast growth factor receptor substrate 2)
- MAGI3 (membrane associated guanylate kinase, WW and PDZ domain containing 3)
- NGF (nerve growth factor)
- IRS2 (insulin receptor substrate 2)
- NTF4 (neurotrophin 4)
- IGDCC3 (immunoglobulin superfamily DCC subclass member 3)
- PLCG1 (phospholipase C gamma 1)
- PTPRS (protein tyrosine phosphatase receptor type S)
- IRS1 (insulin receptor substrate 1)
- SDK2 (sidekick cell adhesion molecule 2)
- PTPRF (protein tyrosine phosphatase receptor type F)
- SHC1 (SHC adaptor protein 1)
- GRAP (GRB2 related adaptor protein)
- CDK5R1 (cyclin dependent kinase 5 regulatory subunit 1)
- RAF1 (Raf-1 proto-oncogene, serine/threonine kinase)
- WNT3A (Wnt family member 3A)
- LINGO1 (leucine rich repeat and Ig domain containing 1)
- PTPRE (protein tyrosine phosphatase receptor type E)
- FRS3 (fibroblast growth factor receptor substrate 3)
- MATK (megakaryocyte-associated tyrosine kinase)
- PDZD2 (PDZ domain containing 2)
- SORL1 (sortilin related receptor 1)
- DOK5 (docking protein 5)
- NTRK1 (neurotrophic receptor tyrosine kinase 1)
- SLITRK5 (SLIT and NTRK like family member 5)
- GRB2 (growth factor receptor bound protein 2)
- CDKL2 (cyclin dependent kinase like 2)
- RIT2 (Ras like without CAAX 2)
- VAV3 (vav guanine nucleotide exchange factor 3)
- GAB1 (GRB2 associated binding protein 1)
- FYN (FYN proto-oncogene, Src family tyrosine kinase)
- PTPRA (protein tyrosine phosphatase receptor type A)
- GRAP2 (GRB2 related adaptor protein 2)
- WNT5A (Wnt family member 5A)
- CRKL (CRK like proto-oncogene, adaptor protein)
- JAK2 (Janus kinase 2)
- PIK3R1 (phosphoinositide-3-kinase regulatory subunit 1)
- WNT5B (Wnt family member 5B)
- TIAM1 (TIAM Rac1 associated GEF 1)
- GIPC1 (GIPC PDZ domain containing family member 1)
- NCK1 (NCK adaptor protein 1)
- SORT1 (sortilin 1)
- SGK3 (serum/glucocorticoid regulated kinase family member 3)
- WNT3 (Wnt family member 3)
- ARAF (A-Raf proto-oncogene, serine/threonine kinase)
- CRK (CRK proto-oncogene, adaptor protein)
- SOS1 (SOS Ras/Rac guanine nucleotide exchange factor 1)
- ERBB4 (erb-b2 receptor tyrosine kinase 4)
- GRID2IP (Grid2 interacting protein)
- PTPRD (protein tyrosine phosphatase receptor type D)
- SHC4 (SHC adaptor protein 4)
